Transcription factor: ZNF251 (zinc finger protein 251)
Species: Homo sapiens
Database: DoRothEA, low-confidence levels D and E
Confidence scale: A (highest, curated) to E (lowest, predicted from motifs or co-expression)

Confidence E, positive mode of regulation (426):
GLI4, OBSCN-AS1, FAHD2A, ZNF596, MFSD8, CRYGS, ZNF83, EXOSC8, RXRB, SLC26A10P, LUC7L3, POLN, ZNF169, MOV10, WBP1, ANAPC2, GTF2IRD2B, SHFL, ZNF345, CSAD, ZNF26, TBCD, NPEPL1, ANKRD36B, COL5A3,
WDR90, ZNF419, C20orf96, IFFO1, HSPA4, METTL3, DHX58, BCLAF3, LMF1, ZMYM6, ZNF75D, LYRM9, POLM, NEK3, LENG8, TRPC1, STIMATE-MUSTN1, SYCP2, APBB3, MRNIP, ZNF875, S100PBP, IFT122, CDK13, PPT2-EGFL8,
C20orf204, SGSM2, SLC6A1, AMT, ATXN3, POU6F1, PHLDB1, BBS4, CCDC146, ENDOV, FBXO44, PRRT1, TIA1, CLEC4A, OVGP1, WDR27, LDB1, OSGEP, ZNF34, MTERF2, MAP3K12, POMT1, SENP6, TMBIM1, ZNF500,
DRC3, GATAD1, ZMAT1, DIPK1B, RCOR3, TAF1C, ZNF789, MSTN, NME3, DDHD2, HPS4, ZCWPW1, NSMCE4A, CCDC150, C2CD5, EXD3, IFT172, ANKRD23, OGFR, NEIL1, CARF, CYP46A1, NRBP2, RNF215, PTCH2,
DCBLD1, AGBL3, BRD1, SLC6A16, ZNF517, AKAP8L, NIPSNAP3B, FAM229A, CCDC57, ZNF532, ZNF25, TUBG2, SCRN2, CENPT, PLEKHG5, CUBN, C8orf44, ZNF461, CACNB1, DNHD1, AHSA2P, ZNF133, NEURL4, PNN, ORMDL1,
COLQ, NBPF11, MYH3, CEP164, GARNL3, POFUT2, MYO15B, ZFP28, SLC2A11, TRAF5, TTC31, ITIH4, SLC4A5, NTN5, TARBP1, SEC31B, HMGN3, HCG27, UBAP1L, GOLGA8N, ZNF18, MOK, ZNF862, IFI44L, FRS3,
OXER1, SNHG28, GTF2H4, IFI44, SH2B1, ARGLU1, PARP6, STIM2, COQ10A, CDK5RAP3, NPDC1, WDR91, HDAC10, FLT3LG, GIGYF1, SND1, ERMARD, SIRT3, C2orf92, LRRC70, DHRS12, DNMT3B, KCNIP2, ZNF84, REC8,
SAXO6, NPHP1, ZNF606, PPOX, ZNF10, SLC27A3, DFFB, ZNF519, DTX3, C1QTNF3, CCDC14, ZBTB37, CHKB, NFATC2IP, C16orf86, LUC7L2, PPIP5K2, USHBP1, CFAP44, TRERF1, EFCC1, NAA40, NR2C1, DMTF1, SUN1,
DPH7, ZNF418, PRSS53, CEP95, ZNF839, ZNF224, COQ6, NOXA1, PLEKHG4, TTC34, POLG2, SPAG8, L3MBTL1, MEGF6, ZMYM3, SPATA7, ZFP90, AGAP6, RABL2A, PIGG, CCDC28B, DXO, FLYWCH1, STARD9, TRIM45,
BBS5, THBS3, ANKRD29, CNIH3, CD34, MYO15A, MAN2C1, ARHGAP33, HNRNPA1L2, AGAP4, LDLRAD2, FTCD, EXOSC10, NICN1, BRAT1, ZNF354B, AGER, ZFP2, FAM76A, ANKMY1, VDAC1, IFT27, PAGR1, ZDHHC6, HPX,
CCDC183, PCBP4, PAN3, RFXAP, THEM4, TUBGCP6, ZSCAN18, TREX2, ZNF528, MAP4K2, DENND6B, PRKRIP1, LUC7L, ZNF354C, PACS2, YWHAG, ZNF559, STX16, FAM228B, NRF1, C8orf58, METTL17, SETD6, PDE8A, LCAT,
HYAL1, SLC23A2, TEKT3, AGK, ANKS3, EDRF1, ANKDD1A, DNAH1, ZNF226, POGZ, ASXL1, RAB2B, DSCAML1, DCAF15, CCNL2, GNG11, SAXO4, AZIN2, ADCY4, TRIM3, THSD1, GOLGA8A, THOC1, TRIM73, ARMCX4,
RAD23B, ZNF333, RAN, GTF2IRD2, ABCD4, INPP5E, MTFR1L, ERCC3, ASPRV1, ARVCF, NPRL2, MAPK8IP3, NPHP3, TCEA2, GNRH1, C19orf18, UBA7, ZFP82, EFHC1, SETD4, CENATAC, HSD17B3, RABL2B, ZNF546, DHX35,
TSPAN32, NISCH, HYI, C3orf62, NLRP1, CDK9, IP6K2, SCN11A, KLHL3, ADAM11, GOLGA1, ACBD4, YJU2B, PGBD1, SIN3B, ZNF383, GSTM2, ZNF577, TMC4, IL11RA, ACCS, CRIPAK, ZNF76, PRMT7, ZNF182,
NUMA1, BRF1, UPF3A, SPPL2B, PZP, PCYOX1L, ROBO3, UPB1, CAPRIN2, CHTF18, FAM193B, MTA1, PLCG1, ANXA2R, BIVM, BDH2, AMY2B, CCDC39, SPG7, ZNF684, SCNN1D, EGFL8, KANSL3, CCT5, ZNF599,
ZNF540, WTIP, TTLL3, CCDC180, ZNF662, RASA4, POLI, DMAP1, ZC3H6, CLK2, ZNF362, GON4L, TFAP2E, CLEC2D, FPGT-TNNI3K, PARP12, GSAP, CIRBP, SLC26A11, ZNF302, LMF2, TMEM80, ZFAND2B, KLHDC1, PRRT2,
TNFRSF14, ZNF7, SYCP2L, SFSWAP, TMEM86B, RBM5, CEP131, SLC9A5, DCAF8, ERCC5, CAPS, SCARF1, ADAMTS10, DCUN1D2, STRADA, HAUS7, SETDB1, ZNF512B, CERS5, ZNF439, PJVK, SLC27A1, TNRC6A, LRIG2, MSANTD2,
COL11A2
